cellular response to hydrogen peroxide
Caenorhabditis elegans, Gene Ontology annotations

Any process that results in a change in state or activity of a cell (in terms of movement, secretion, enzyme production, gene expression, etc.) as a result of a hydrogen peroxide (H2O2) stimulus.

Identifier: GO:0070301
Parent terms: is a cellular response to reactive oxygen species; is a response to hydrogen peroxide
Aspect: biological process
Evidence codes: IBA biological aspect of ancestor; IGI genetic interaction; IMP mutant phenotype

Genes annotated directly (3):
- nth-1 (Endonuclease III homolog): involved in, IGI with UniProtKB:P0AB83, UniProtKB:P50465 PMID:19481506
- F02E9.5 (Oxidative stress-responsive serine-rich protein 1): involved in, IBA
- prdx-2 (Peroxiredoxin prdx-2): involved in, IMP PMID:20649472
